Transcription factor: Rtf1 (RTF1, Paf1/RNA polymerase II complex component)
Species: Mus musculus
Database: TFLink, small- and large-scale evidence

Targets (253):
Hspa8, Dst, Itgb1, Gm10837, Ints10, Midn, Ints5, Znfx1, Ank1, Ppp1r1c, Calm3, Dmtf1, H2bc12, Rpl5, Vma21, Arid2, Stx16, Nptn, Rps8, Gpc1, Ipo7, Mrps18b, Wdr36, Eif4a1, Bap1,
Igf2bp3, Macf1, Gm11175, Ivns1abp, Hspa1b, Ikzf2, Drc8, Rps2, H2ac8, H2bc18, Tns1, Parp6, H2bc7, Sf3b1, Peds1, H4c1, H2ac11, Mtf2, Tpm1, Ppp1r10, Mtcl2, Ywhaz, Baz2b, Epn1, Gm10382,
Aco2, Tob2, Zfp219, Atf3, Hnrnpdl, Atp5f1b, Evx1, Mdm2, Rpl7, Ubc, Eps15, Cnn3, Kmt5b, Rnase4, Atxn2, Tlx2, Nme1, Txndc12, Ugdh, Slc20a1, Zpr1, Tcf3, H2ac23, Rbbp6, Rpl7a,
Vim, Des, Brd2, Ppp4r2, Dhx8, Fn1, Mgme1, Phf7, Fam149b, Actg1, Rsrc2, Zwilch, Ywhae, Zbtb37, Pdlim5, Pum1, Nt5m, Etf1, Rbm3, Phb2, Gm20390, Cyp27a1, H2ac15, Calm1, Eif4g2,
Hsp90aa1, Fbxw8, Hnrnpf, Rpl6, H2ac13, Tmsb4x, Sptan1, Wee1, Atp2a2, Ankrd17, Pgm3, H2ac6, Flna, Myh9, Amotl2, Cox20, Hspa5, Ptbp1, Klf16, Gin1, Mrpl44, Sqstm1, H2ac4, Lsm2, H2bc4,
Aopep, Rfx3, Iscu, Actb, Eps8, Hnrnpk, Ecd, Cdkn1a, Atp7a, Nabp1, Wdfy1, Rap2a, Phtf1, Tardbp, Tagln2, Jdp2, Abhd16a, H3c2, Cdca2, Tanc1, Ctnnb1, Zc3h10, Polg2, Spaca6, Edrf1,
Vmp1, Apba3, Mef2c, Rcc1, Tma16, Sec63, Hmgb1, Psmg3, Mllt6, Btf3l4, Mcph1, Senp6, Sgpl1, Fos, Tnnt3, Rps19, Cyth3, Asrgl1, Dhcr7, Tgif1, Ftl1, Ufsp1, Ccnl1, Arid1a, Gadd45a,
Rpl22l1, Akap13, Bmpr1a, Phykpl, H2ac22, Ofd1, Eef1g, Septin9, Ang, Tbce, Rdh10, Ramacl, Triobp, Tra2b, Cep57, Trim41, Coq10b, Lrrtm2, G430095P16Rik, Fhl1, Maff, Lhx8, U2af2, Thrap3, Nudt16,
Agbl3, Ttn, Lbhd1, Nufip2, Polg, Lmna, Ube2g1, Klhl28, Sdhaf3, H2bc22, Snx5, Zfp326, Tfdp1, Med22, Uck2, Nop58, Klf7, Taf4, Kank3, Gm26938, Pabpc1, Pum2, Sfpq, Fus, Dusp6,
Polq, Igfbp5, Wnk1, Lsm6, Gm9958, Msh4, 9430015G10Rik, B4gat1, Pcif1, H3c1, Calm2, Slc35e2, Zbtb7a, Pdlim7, Ndufa7, Hist1h2ap, Ddx18, Mylpf, Cflar, Arhgef2, Hnrnpd, Poldip3, 4930524J08Rik, Ankrd46, H2ac7,
Eif4a2, 9130213A22Rik, Azin1
